GO term: regulation of circadian sleep/wake cycle, REM sleep
Species: Mus musculus
Database: Gene Ontology annotations
Description: Any process that modulates the frequency, rate or extent of rapid eye movement (REM) sleep.
Identifier: GO:0042320
Synonyms: regulation of REM sleep
Parent terms: is a regulation of circadian sleep/wake cycle, sleep
Regulates: regulates circadian sleep/wake cycle, REM sleep
Child terms with annotated genes: negative regulation of circadian sleep/wake cycle, REM sleep (2); positive regulation of circadian sleep/wake cycle, REM sleep (3)
Aspect: biological process
Evidence codes: IEA electronic annotation; IMP mutant phenotype; ISO sequence orthology

Genes annotated directly (4):
- Ptger2 (prostaglandin E receptor 2 (subtype EP2)): involved in, ISO; IEA
- Grin2b (glutamate receptor, ionotropic, NMDA2B (epsilon 2)): involved in, ISO
- Cartpt (CART prepropeptide): involved in, ISO; IEA
- Chrnb2 (cholinergic receptor nicotinic beta 2 subunit): acts upstream of or within, IMP PMID:15215293

Further genes annotated to more specific terms (5):
- Pmch (pro-melanin-concentrating hormone)
- Uts2r (urotensin 2 receptor)
- Ghrl (ghrelin)
- Ptger4 (prostaglandin E receptor 4 (subtype EP4))
- Uts2 (urotensin 2)
